ECHDC2 (Homo sapiens): relations recorded in MSigDB transcription factor motif sets

ECHDC2 has its expression controlled by CEBPB; CEBPD; CRX; ELF1; GATA1; GATA3; GATA6; HAND1; LMO2; PAX2; STAT4; STAT5A; STAT6; ZNF384.